Corticosterone Methyl Oxidase I Deficiency (CMO I)
Homo sapiens, PathWhiz, Enrichment Map gene sets

Identifier: PW000553

Genes (11):
AKR1C4, AKR1D1, CYP11A1, CYP11B1, CYP11B2, CYP17A1, CYP21A2, HSD11B1, HSD11B2, HSD3B1, HSD3B2
